Organism: Homo sapiens
Source: Harmonizome dataset Pathway Commons Protein-Protein Interactions
Set type: interacting protein
Association: protein-protein associations from low-throughput or high-throughput protein-protein interaction data
Measurement: association by data aggregation

Genes (5):
BAAT CD44 SLC3A2 TERT UBC

Gene set: SLC7A11
solute carrier family 7 (anionic amino acid transporter light chain, xc- system), member 11. This gene encodes a member of a heteromeric, sodium-independent, anionic amino acid transport system that is highly specific for cysteine and glutamate. In this system, designated Xc(-), the anionic form of cysteine is transported in exchange for glutamate. This protein has been identified as the predominant mediator of Kaposi sarcoma-associated herpesvirus fusion and entry permissiveness into cells. Also, increased expression of this gene in primary gliomas (compared to normal brain tissue) was associated with increased glutamate secretion via the XCT channels, resulting in neuronal cell death. [provided by RefSeq, Sep 2011] (NCBI Entrez Gene Database, 23657)
Link: http://www.ncbi.nlm.nih.gov/gene/23657
